# Reduced left ventricular ejection fraction

Organism: Homo sapiens
Source: Human Phenotype Ontology gene annotations

A diminution of the volumetric fraction of blood pumped out of the ventricle with each cardiac cycle.

Genes with this phenotype in their diseases (39):
- LMNA (lamin A/C): Emery-Dreifuss muscular dystrophy 2, autosomal dominant (OMIM:181350, 1/1)
- POLG2 (DNA polymerase gamma 2, accessory subunit): Autosomal dominant progressive external ophthalmoplegia (ORPHA:254892, occasional)
- SDHA (succinate dehydrogenase complex flavoprotein subunit A): dilated cardiomyopathy 1GG (OMIM:613642, 15/15)
- RRM2B (ribonucleotide reductase regulatory TP53 inducible subunit M2B): Autosomal dominant progressive external ophthalmoplegia (ORPHA:254892, occasional)
- FHOD3 (formin homology 2 domain containing 3): cardiomyopathy, familial hypertrophic, 28 (OMIM:619402, 6/46)
- GET3 (guided entry of tail-anchored proteins factor 3, ATPase): dilated cardiomyopathy 2H (OMIM:620203, 2/2)
- VEZF1 (vascular endothelial zinc finger 1): cardiomyopathy, dilated, 100 (OMIM:620247, 8/8)
- FKTN (fukutin): dilated cardiomyopathy 1X (OMIM:611615, 6/6)
- CSRP3 (cysteine and glycine rich protein 3): dilated cardiomyopathy 1M (OMIM:607482, 5/5)
- RRAGD (Ras related GTP binding D): hypomagnesemia 7, renal, with or without dilated cardiomyopathy (OMIM:620152, 5/6)
- VCL (vinculin): dilated cardiomyopathy 1W (OMIM:611407, 2/3)
- PSEN2 (presenilin 2): dilated cardiomyopathy 1V (OMIM:613697, 5/18)
- TTR (transthyretin): ATTRV122I amyloidosis (ORPHA:85451, frequent)
- DYSF (dysferlin): Dysferlin-related limb-girdle muscular dystrophy R2 (ORPHA:268, occasional)
- LDB3 (LIM domain binding 3): cardiomyopathy, dilated, 2l (OMIM:621237, 1/1)
- RPL3L (ribosomal protein L3 like): cardiomyopathy, dilated, 2D (OMIM:619371, 5/5)
- GATAD1 (GATA zinc finger domain containing 1): dilated cardiomyopathy 2B (OMIM:614672, 2/2)
- TWNK (twinkle mtDNA helicase): Autosomal dominant progressive external ophthalmoplegia (ORPHA:254892, occasional)
- PPCS (phosphopantothenoylcysteine synthetase): cardiomyopathy, dilated, 2c (OMIM:618189)
- NEXN (nexilin F-actin binding protein): dilated cardiomyopathy 1CC (OMIM:613122, 7/7)
- COA6 (cytochrome c oxidase assembly factor 6): cardioencephalomyopathy, fatal infantile, due to cytochrome c oxidase deficiency 4 (OMIM:616501, 1/1)
- SCN5A (sodium voltage-gated channel alpha subunit 5): Isolated atrial standstill (ORPHA:1344, frequent); dilated cardiomyopathy 1E (OMIM:601154, 20/21)
- RAF1 (Raf-1 proto-oncogene, serine/threonine kinase): dilated cardiomyopathy 1NN (OMIM:615916, 10/10)
- ABCC6 (ATP binding cassette subfamily C member 6): arterial calcification, generalized, of infancy, 2 (OMIM:614473, 2/2)
- NPPA (natriuretic peptide A): Isolated atrial standstill (ORPHA:1344, frequent)
- TNNT2 (troponin T2, cardiac type): dilated cardiomyopathy 1D (OMIM:601494, 16/23); cardiomyopathy, familial restrictive, 3 (OMIM:612422, 1/1)
- B2M (beta-2-microglobulin): Variant ABeta2M amyloidosis (ORPHA:314652, occasional)
- DES (desmin): dilated cardiomyopathy 1I (OMIM:604765, 2/4)
- SLC25A4 (solute carrier family 25 member 4): Autosomal dominant progressive external ophthalmoplegia (ORPHA:254892, occasional)
- MYH6 (myosin heavy chain 6): dilated cardiomyopathy 1EE (OMIM:613252, 3/3)
- SGCD (sarcoglycan delta): dilated cardiomyopathy 1L (OMIM:606685, 5/5)
- TTN (titin): dilated cardiomyopathy 1G (OMIM:604145)
- MYBPC3 (myosin binding protein C3): hypertrophic cardiomyopathy 4 (OMIM:115197, 1/2)
- LAMA4 (laminin subunit alpha 4): dilated cardiomyopathy 1JJ (OMIM:615235, 3/3)
- ACADVL (acyl-CoA dehydrogenase very long chain): very long chain acyl-CoA dehydrogenase deficiency (OMIM:201475, 1/3)
- LAMA2 (laminin subunit alpha 2): Laminin subunit alpha 2-related congenital muscular dystrophy (ORPHA:258, occasional)
- MYH7 (myosin heavy chain 7): dilated cardiomyopathy 1S (OMIM:613426, 17/21)
- POLG (DNA polymerase gamma, catalytic subunit): Autosomal dominant progressive external ophthalmoplegia (ORPHA:254892, occasional)
- AARS2 (alanyl-tRNA synthetase 2, mitochondrial): combined oxidative phosphorylation defect type 8 (OMIM:614096, 2/2)

Genes in whose patients this phenotype was looked for and not seen (10):
- CORIN (corin, serine peptidase): atrial hypertrophic cardiomyopathy 30 (OMIM:620734, 0/2)
- GJA5 (gap junction protein alpha 5): atrial fibrillation, familial, 11 (OMIM:614049, 0/2)
- HMGCS1 (3-hydroxy-3-methylglutaryl-CoA synthase 1): congenital myopathy 28 (OMIM:621433, 0/5)
- KCNJ5 (potassium inwardly rectifying channel subfamily J member 5): long QT syndrome 13 (OMIM:613485, 0/9)
- MYL3 (myosin light chain 3): hypertrophic cardiomyopathy 8 (OMIM:608751, 0/1)
- MYOZ2 (myozenin 2): hypertrophic cardiomyopathy 16 (OMIM:613838, 0/8)
- NEXN : hypertrophic cardiomyopathy 20 (OMIM:613876, 0/6)
- NPPA : atrial fibrillation, familial, 6 (OMIM:612201, 0/11)
- TNNC1 (troponin C1, slow skeletal and cardiac type): hypertrophic cardiomyopathy 13 (OMIM:613243, 0/1)
- TNNT2 : hypertrophic cardiomyopathy 2 (OMIM:115195, 0/6)

Further genes annotated to more specific terms (23):
ALPK3, BAG5, C10orf71, CAP2, COQ4, CRYAB, DSG2, DST, EMD, FLII, GNPTAB, GTPBP3, KCNJ2, LAMP2, LMOD2, MRPL39, MYZAP, NRAP, PSEN1, RRAGC, TNNI3, TOP3A, TRIM63

Identifier: HP:0012664
Synonyms: Reduced ejection fraction
Parent terms: is a Left ventricular systolic dysfunction; is a Abnormal left ventricular ejection fraction
Child terms with annotated genes: Mildly reduced left ventricular ejection fraction (7); Moderately reduced left ventricular ejection fraction (6); Severely reduced left ventricular ejection fraction (23)
